Organism: Homo sapiens
Source: Probes & Drugs

Targets (11):
- HDAC3 (histone deacetylase 3): biochemical pActivity 6.92; cellular pActivity 5.03
- HDAC10 (histone deacetylase 10): biochemical pActivity 6.92; cellular pActivity 5.03
- HDAC6 (histone deacetylase 6): biochemical pActivity 6.92; cellular pActivity 5.03
- HDAC9 (histone deacetylase 9): biochemical pActivity 6.92; cellular pActivity 5.03
- HDAC2 (histone deacetylase 2): biochemical pActivity 6.92; cellular pActivity 5.03
- HDAC11 (histone deacetylase 11): biochemical pActivity 6.92; cellular pActivity 5.03
- HDAC7 (histone deacetylase 7): biochemical pActivity 6.92; cellular pActivity 5.03
- HDAC1 (histone deacetylase 1): biochemical pActivity 6.92; cellular pActivity 5.03
- HDAC5 (histone deacetylase 5): biochemical pActivity 6.92; cellular pActivity 5.03
- HDAC4 (histone deacetylase 4): biochemical pActivity 6.92; cellular pActivity 5.03
- HDAC8 (histone deacetylase 8): biochemical pActivity 6.92; cellular pActivity 5.03

Compound: PD183006
